MP_ABNORMAL_THYROID_STIMULATING_HORMONE_LEVEL
Mus musculus, MSigDB 2026.2.Mm, Mammalian Phenotype Ontology

anomalous concentration of the hormone that stimulates the growth and function of the thyroid gland

Exact source: MP:0003971

Members (33):
Slc30a10, Gabrb1, Insm1, Runx2, Zfhx3, Trh, Ncoa1, Sox3, Hoxa5, Prop1, Lhx3, Slc16a2, Duox2, Tpo, Slc26a7, 4931414P19Rik, Pax8, Tg, Cga, Med1, Lhx4, Foxe1, Vgf, Thrb, Thra,
Dio3, Dio2, Ccdc6, Tshr, Slc5a5, Sox2, Igsf1, Nkx2-1
